Organism: Homo sapiens
Source: Enrichr library Virus-Host PPI P-HIPSTer 2020
Set type: human proteins that interact, or are predicted to interact, with a virus or viral protein
Resource: http://phipster.org/

Genes (31):
ATAD1, ATAD3A, ATM, BRCA1, FN1, GRB2, KATNAL1, PAICS, PSMC1, PSMC2, PSMC4, RB1, RBL1, RBL2, SFN, SRC, STAT1, STAT3, TAP2, TERF1, TERF2, TK1, UBC, VCP, YME1L1,
YWHAB, YWHAE, YWHAG, YWHAH, YWHAQ, YWHAZ

Set: Human rhinovirus A67 2C
